Transcription factor: ZNF470 (zinc finger protein 470)
Species: Homo sapiens
Database: ChEA3 tissue library, adipose
Content: genes co-expressed with the factor in samples of this tissue

Co-expressed genes (300):
ALG11, TEX9, ZNF670-ZNF695, CCDC30, TBC1D32, GADL1, CCDC125, UNC80, ZNF519, MTRFR, VPS13B, CYB5R5, ZNF674, ATP10B, AL023806.1, OLA1P3, HELB, CFAP251, CTD-2311M21.2, RP11-10O17.1, ZNF667, C4BPB, HTN1, ZSCAN30, ZNF347,
DPY19L2P2, INTU, SFT2D2, PGM5P2, SPEF2, ANKRD36BP2, ODF2L, IYD, SHISA9, RPAP2, SLC35E3, AKR1B15, TCAF2, KYNU, ADGRF1, FAM227A, CCDC122, SLC27A5, ZNF675, NEDD4, MYLK3, LINC02898, CTCFL, NBPF9, TNFRSF9,
NOPCHAP1, KIAA2012, FRK, ZNF665, ZNF713, ZC3H11D, WDPCP, REL, ZNF585B, KIF6, DENND2C, PDE6A, CYB5R4, ZNF814, NPAP1, ASB3, STK33, GLB1L3, ALOX12P2, ZNF791, FAM228B, RP11-124L9.2, ABI2, SPINK9, C12orf60,
QTRT2, AC008072.1, CYP3A5, SLFN12L, RP11-169L17.3, ZNF562, RNFT2, ZKSCAN3, RP11-455G16.1, ANKRD20A19P, XRCC2, MCF2L2, RDH16, C12orf76, PEAK1, C2orf81, ARHGEF9, PATE4, HYKK, ATXN3, HTRA4, EFHC1, FSIP2, AGO3, INO80C,
ANXA13, NCMAP, FAM47E, ZNF587, BCAS4, TTC34, ZNF660, ZNF264, GALR1, MBD5, TFPI, RPS6KA5, MIPOL1, TCEANC2, ABCC9, ZNF554, KCNV1, MPV17L, SMAD2, GOSR1, PXYLP1, LRRC74B, NOS1, KPNA5, MAB21L3,
RASEF, TYW5, CA5A, DNAJC10, EYS, SLC6A20, OPRD1, ZNF774, DRC8, FBXL20, RP5-1000K24.2, ACSM2A, FGF13, ZFP42, DNAL1, CMSS1, KCNJ6, UGT1A1, GYG2P1, LIN28A, OR7D2, CNKSR3, RP11-526A4.1, LRRC57, USP8,
GOLGA8R, SH2D3A, CCDC90B, GPR82, ZNF549, HSD17B2, HTN3, RBM28, TMEM212, FAM241A, OPHN1, RP11-153M7.3, POTEC, ATP9B, KCNA7, ERVW-1, ADGRD2, AK9, ZNF773, UTS2B, ZNF765, SLC60A2, RP5-1063M23.3, WTIP, ZNF793,
C2CD3, DLEU1, MAP3K13, SULT1B1, CDKL5, ZNF714, ZNF891, PPP5D1P, SPIRE2, PEX26, CFAP74, ANKLE1, ZNF431, WHAMMP3, TMEM236, TSPAN10, EFCAB6, CAPS2, FIRRM, ZNF141, PRDM7, AC156455.2, CCL28, ZNF490, ACBD7,
KAT6B, ZBTB8A, MRPS17P1, RP11-484L7.2, KLRD1, GOLGB1, ZNF283, CDC20B, KMT2A, ZNF493, NWD1, ZNF486, BDP1, TPH2, UBN2, KIAA1328, USF3, PARP15, ADAMTSL3, CFAP92, ZNF571, NIBAN3, RP11-231P20.2, ACSM2B, SHPRH,
ZNF555, ASTN2, GABPB2, SPDYE16, CCDC148, POTEI, C4orf36, OPRM1, DCDC1, FTO, TMEM45A, FBXL2, SPIB, ZNF471, ZNF208, CFAP97D1, ST8SIA5, EPPIN, CYP4F8, ZNF365, SRGAP3, MYOM3, ZNF620, BLOC1S6, POU2AF1,
GABRB3, CYSLTR1, BAZ2B, ZNF273, PDZD9, RP11-44D5.1, NRDE2, CHP2, STMND1, MAPKAPK5, ZNF445, ZNF225, SACK1F, TMEM182, CFAP69, HAMP, MAS1, BEST3, ANKRD36B, AGBL1, DNAH7, ZC3H8, CATSPER2, SEC14L6, FUT2,
ALMS1, CCDC171, RP11-188C12.2, PCDHA9, MORN3, ZNF595, CCDC144A, MDS2, CHMP1B2P, OR11A1, ZNF605, WFDC1, CHRNB4, PCDHGA6, ZNF611, GSG1, RP11-646I6.3, CFAP54, YLPM1, RP11-849H4.2, ARL10, TBC1D8B, ABHD12B, CEACAM8, AP005901.1
